Gene set: proopiomelanocortin
Species: Homo sapiens
Database: Harmonizome dataset GeneRIF Biological Term Annotations
Set type: biological term
Association: gene-biological term associations from literature-supported statements describing functions of genes
Measurement: association by literature curation

Genes (17):
- AGRP (agouti related neuropeptide)
- CRH (corticotropin releasing hormone)
- ESR1 (estrogen receptor 1)
- HCRT (hypocretin neuropeptide precursor)
- HTR2C (5-hydroxytryptamine receptor 2C)
- LEP (leptin)
- LEPR (leptin receptor)
- MC1R (melanocortin 1 receptor)
- NFKB1 (nuclear factor kappa B subunit 1)
- NR2C2 (nuclear receptor subfamily 2 group C member 2)
- NR4A1 (nuclear receptor subfamily 4 group A member 1)
- NR4A2 (nuclear receptor subfamily 4 group A member 2)
- POMC (proopiomelanocortin)
- TBX19 (T-box transcription factor 19)
- TP53 (tumor protein p53)
- TYRP1 (tyrosinase related protein 1)
- UCN (urocortin)
